PMC5839406-oncotarget-09-9852.nxml--Down Gene Symbol
Homo sapiens, Enrichr library Rummagene signatures

Study: PMC5839406
Set type: gene sets mined from supplementary tables of open-access papers
Resource: https://rummagene.com/

Labelled down (39):
- AMH (anti-Mullerian hormone)
- CHSY1 (chondroitin sulfate synthase 1)
- FBRSL1 (fibrosin like 1)
- ITIH6 (inter-alpha-trypsin inhibitor heavy chain family member 6)
- JMY (junction mediating and regulatory protein, p53 cofactor)
- LY6D (lymphocyte antigen 6 family member D)
- NAPSA (napsin A aspartic peptidase)
- NCOR2 (nuclear receptor corepressor 2)
- PIGW (phosphatidylinositol glycan anchor biosynthesis class W)
- PYY (peptide YY)
- PYY3 (peptide YY 3 (pseudogene))
- RFNG (RFNG O-fucosylpeptide 3-beta-N-acetylglucosaminyltransferase)
- RIIAD1 (regulatory subunit of type II PKA R-subunit domain containing 1)
- RXRB (retinoid X receptor beta)
- SNX25 (sorting nexin 25)
- SSH1 (slingshot protein phosphatase 1)
- STX16 (syntaxin 16)
- TRIM43 (tripartite motif containing 43)
- TRIM43B (tripartite motif containing 43B)
- TRIM49 (tripartite motif containing 49)
- TRIM49B (tripartite motif containing 49B)
- TRIM49C (tripartite motif containing 49C)
- TRIM49D1 (tripartite motif containing 49D1)
- TRIM49D2 (tripartite motif containing 49D2)
- TRIM51 (tripartite motif-containing 51)
- TRIM51G (tripartite motif-containing 51G)
- TRIM64 (tripartite motif containing 64)
- TRIM64B (tripartite motif containing 64B)
- TRIM64C (tripartite motif containing 64C)
- TRIM77 (tripartite motif containing 77)
- TSEN54 (tRNA splicing endonuclease subunit 54)
- UGT2B10 (UDP glucuronosyltransferase family 2 member B10)
- UGT2B11 (UDP glucuronosyltransferase family 2 member B11)
- UGT2B15 (UDP glucuronosyltransferase family 2 member B15)
- UGT2B17 (UDP glucuronosyltransferase family 2 member B17)
- UGT2B28 (UDP glucuronosyltransferase family 2 member B28)
- UGT2B4 (UDP glucuronosyltransferase family 2 member B4)
- UGT2B7 (UDP glucuronosyltransferase family 2 member B7)
- ZNF524 (zinc finger protein 524)
